Organism: Sus scrofa
Source: Gene Ontology annotations
Aspect: biological process
Evidence codes: IBA biological aspect of ancestor; IEA electronic annotation

Genes annotated directly (5):
- LPCAT3 (lysophosphatidylcholine acyltransferase 3): involved in, IBA; IEA
- LPCAT4 (lysophosphatidylcholine acyltransferase 4): involved in, IEA
- LPGAT1 (lysophosphatidylglycerol acyltransferase 1): involved in, IEA
- MBOAT2 (membrane bound O-acyltransferase domain containing 2): involved in, IBA; IEA
- PLA2G2F (phospholipase A2 group IIF): involved in, IEA

GO term: phosphatidylethanolamine acyl-chain remodeling
Remodeling the acyl chains of phosphatidylethanolamine, through sequential deacylation and re-acylation reactions, to generate phosphatidylethanolamine containing different types of fatty acid acyl chains.
Identifier: GO:0036152
Synonyms: phosphatidylethanolamine acyl-chain remodelling
Parent terms: is a phosphatidylcholine metabolic process
